cobalt ion transmembrane transporter activity
Gallus gallus, Gene Ontology annotations

Enables the transfer of cobalt (Co2+) ions from one side of a membrane to the other.

Identifier: GO:0015087
Parent terms: is a transition metal ion transmembrane transporter activity
Aspect: molecular function
Evidence codes: IBA biological aspect of ancestor; IEA electronic annotation

Genes annotated directly (1):
- SLC11A2 (solute carrier family 11 member 2): enables, IBA; IEA
